# GO0015721 bile acid and bile salt transport

Organism: Homo sapiens
Source: miEAA, miRWalk GO mature

microRNAs (6):
- hsa-miR-26b-5p
- hsa-miR-192-5p
- hsa-miR-124-3p
- hsa-miR-197-3p
- hsa-miR-33a-5p
- hsa-miR-335-5p
